Compound: PD228277
Species: Homo sapiens
Database: Probes & Drugs

Targets (9):
- ALDH1A1 (aldehyde dehydrogenase 1 family member A1): biochemical pActivity 4.92
- AMPC: biochemical pActivity 4.3
- HPGD (15-hydroxyprostaglandin dehydrogenase): biochemical pActivity 4.55
- KDM4E (lysine demethylase 4E): biochemical pActivity 5.35
- LMNA (lamin A/C): biochemical pActivity 5.2
- NPC1 (NPC intracellular cholesterol transporter 1): biochemical pActivity 5.8
- RAB9A (RAB9A, member RAS oncogene family): biochemical pActivity 6.1
- RORC (RAR related orphan receptor C): biochemical pActivity 4.85
- SMN1 (survival of motor neuron 1, telomeric): biochemical pActivity 5.45
